# TAZ

Organism: Homo sapiens
Source: Harmonizome dataset Pathway Commons Protein-Protein Interactions
Set type: interacting protein
Association: protein-protein associations from low-throughput or high-throughput protein-protein interaction data
Measurement: association by data aggregation

tafazzin. This gene encodes a protein that is expressed at high levels in cardiac and skeletal muscle. Mutations in this gene have been associated with a number of clinical disorders including Barth syndrome, dilated cardiomyopathy (DCM), hypertrophic DCM, endocardial fibroelastosis, and left ventricular noncompaction (LVNC). Multiple transcript variants encoding different isoforms have been described. A long form and a short form of each of these isoforms is produced; the short form lacks a hydrophobic leader sequence and may exist as a cytoplasmic protein rather than being membrane-bound. Other alternatively spliced transcripts have been described but the full-length nature of all these transcripts is not known. [provided by RefSeq, Jul 2008] (NCBI Entrez Gene Database, 6901)

Genes (12):
BTRC, CHGB, CSNK1E, DVL2, GSK3B, LATS1, LATS2, NHERF2, RUNX1, STK3, UBC, YWHAE

Link: http://www.ncbi.nlm.nih.gov/gene/6901
